Organism: Canis lupus familiaris
Source: miRDB v6.0
Method: targets predicted by MirTarget, scored from 50 to 100; a score above 80 is most likely real

Predicted targets, score 80 to 90 (56):
ACP5, AHCYL2, ASIC2, BLTP2, CDH9, CTNND2, ELMOD1, ERC1, FLOT2, FUT8, GABRA3, GMFB, GMIP, GPATCH2L, HNF1A, HS1BP3, INPP5K, ITCH, KIAA1217, KLHL4, LHX2, LMAN1, LOC102152620, MAP2K1, MGAT4A,
MLLT3, NEDD4, NPNT, PDGFRA, PLAG1, POGZ, PPFIA1, PRRG3, RASGEF1C, SAR1A, SHKBP1, SLC6A1, SMIM15, SNX12, STK10, STRN3, TAF5, TANC2, TBL1XR1, TFCP2L1, TGIF2, TM6SF2, TMEM184B, TOB2, TTC19,
UBP1, YKT6, ZNF281, ZNF385D, ZNF644, ZSWIM7

Predicted targets, score 90 to 100 (35):
FKBP1B, HCN3, SNTB2, CPLX2, VAT1, RRAS, MET, NAV3, ACSM5, JADE2, IQGAP3, SGPP1, PNOC, FAM76A, PACS1, LEF1, FGD6, NAV1, PKP4, CAMTA1, F2RL2, NUMBL, MDM4, UCN2, RAB43,
MTCL2, CUEDC1, TMEM255A, SDK1, TSN, METAP1, ASCL1, SATB2, SCN2B, ATP2B4

Transcript models since retired from RefSeq, score 80 or more (187):
XM_003435468, XM_003435469, XM_005615393, XM_005615394, XM_005615681, XM_005617055, XM_005618871, XM_005618872, XM_005618873, XM_005619188, XM_005620964, XM_005621146, XM_005621479, XM_005621481, XM_005621483, XM_005621942, XM_005621945, XM_005621948, XM_005622275, XM_005622733, XM_005622734, XM_005623186, XM_005623187, XM_005623188, XM_005623190,
XM_005623191, XM_005623192, XM_005623193, XM_005623195, XM_005623196, XM_005623286, XM_005623729, XM_005624234, XM_005624236, XM_005624237, XM_005624238, XM_005624306, XM_005624930, XM_005624931, XM_005625596, XM_005626063, XM_005626549, XM_005626651, XM_005626654, XM_005627034, XM_005627035, XM_005627037, XM_005627039, XM_005627424, XM_005627425,
XM_005627795, XM_005628337, XM_005628338, XM_005629178, XM_005630146, XM_005631051, XM_005631052, XM_005632085, XM_005632648, XM_005632649, XM_005632845, XM_005633368, XM_005634339, XM_005634340, XM_005635787, XM_005635788, XM_005637280, XM_005637335, XM_005637337, XM_005637340, XM_005637341, XM_005637886, XM_005638103, XM_005638154, XM_005639502,
XM_005639941, XM_005640148, XM_005640199, XM_005640927, XM_005641699, XM_005641700, XM_014106710, XM_014106711, XM_014106742, XM_014106957, XM_014107005, XM_014107348, XM_014108346, XM_014108453, XM_014109202, XM_014109277, XM_014109749, XM_014109892, XM_014110036, XM_014110356, XM_014110380, XM_014110382, XM_014110418, XM_014110482, XM_014110677,
XM_014111107, XM_014111109, XM_014111221, XM_014111812, XM_014111813, XM_014111894, XM_014111895, XM_014111896, XM_014111897, XM_014111898, XM_014112623, XM_014113221, XM_014113391, XM_014113395, XM_014113452, XM_014113453, XM_014113891, XM_014113893, XM_014113895, XM_014114417, XM_014114845, XM_014114847, XM_014115654, XM_014115655, XM_014115656,
XM_014116116, XM_014116117, XM_014116396, XM_014116755, XM_014116793, XM_014116839, XM_014116962, XM_014117448, XM_014117606, XM_014117607, XM_014117608, XM_014117609, XM_014117610, XM_014117779, XM_014117780, XM_014117781, XM_014117782, XM_014117783, XM_014117784, XM_014118027, XM_014118028, XM_014119347, XM_014119351, XM_014119513, XM_014119805,
XM_014120245, XM_014120267, XM_014120275, XM_014121726, XM_014121728, XM_014121733, XM_014121740, XM_014121742, XM_014121754, XM_014121757, XM_014122069, XM_014122150, XM_014122151, XM_014122152, XM_014122154, XM_014122642, XM_014122643, XM_014122736, XM_531667, XM_531939, XM_533910, XM_535151, XM_539696, XM_540493, XM_542141,
XM_542756, XM_547000, XM_548883, XM_843488, XM_844277, XM_844550, XM_844699, XM_845104, XM_848173, XM_848855, XM_849532, XM_863319

microRNA: cfa-miR-449a
